Organism: Rattus norvegicus
Source: Alliance of Genome Resources disease annotations
Evidence codes: IEA electronic annotation

Associated genes (1):
- Rpl10l (ribosomal protein L10 like): implicated via orthology, IEA based on RPL10L (Hsa)

Disease: spermatogenic failure 63
A spermatogenic failure characterized by male infertility due to severe oligozoospermia with markedly reduced progressive sperm motility that has material basis in homozygous or compound heterozygous mutation in the RPL10L gene on chromosome 14q21.2.
Identifier: DOID:0112356
Synonyms: SPGF63
Parent terms: is a autosomal recessive disease; is a spermatogenic failure
